Organism: Canis lupus familiaris
Source: Gene Ontology annotations
Aspect: molecular function
Evidence codes: IEA electronic annotation

Genes annotated directly (1):
- DPH5 (diphthamide biosynthesis 5): enables, IEA

GO term: diphthine methyl ester synthase activity
Catalysis of the reaction: 2-[(3S)-amino-3-carboxypropyl]-L-histidyl-[translation elongation factor 2] + 4 S-adenosyl-L-methionine = diphthine methyl ester-[translation elongation factor 2] + 3 H+ + 4 S-adenosyl-L-homocysteine.
Identifier: GO:0141133
Parent terms: is a protein methyltransferase activity; is a S-adenosylmethionine-dependent methyltransferase activity
